GOBP_L_ARGININE_CATABOLIC_PROCESS
Homo sapiens, MSigDB 2026.2.Hs, GO biological process

L-arginine catabolic process

Exact source: GO:0006527

Members (9):
NOS3, NOS1, ARG1, ATP2B4, MIR21, DDAH1, AGMAT, NOS2, OAT
